negative regulation of leukocyte cell-cell adhesion
Homo sapiens, miEAA, miRPathDB GO Biological process mature

microRNAs (11):
hsa-miR-3191-5p, hsa-miR-22-3p, hsa-miR-605-3p, hsa-miR-153-3p, hsa-miR-27a-5p, hsa-miR-6755-3p, hsa-miR-1179, hsa-miR-503-3p, hsa-miR-155-5p, hsa-miR-21-5p, hsa-miR-130a-3p
